GO term: blood vessel remodeling
Species: Mus musculus
Database: Gene Ontology annotations
Description: The reorganization or renovation of existing blood vessels.
Identifier: GO:0001974
Synonyms: blood vessel remodelling
Parent terms: is a tissue remodeling
Aspect: biological process
Evidence codes: IBA biological aspect of ancestor; IEA electronic annotation; IGI genetic interaction; IMP mutant phenotype; ISO sequence orthology; ISS sequence or structural similarity; TAS traceable author statement

Genes annotated directly (50):
- Igf1 (insulin-like growth factor 1): acts upstream of or within, IGI with Lif PMID:16691571; IMP PMID:16691571
- Foxc1 (forkhead box C1): acts upstream of or within, IGI with Foxc2 PMID:11562355; IGI with Foxc2 PMID:16678147
- Ndp (Norrie disease (pseudoglioma) (human)): acts upstream of or within, IMP PMID:28575130
- Atp7a (ATPase, copper transporting, alpha polypeptide): acts upstream of or within, IMP PMID:16338116
- Adra1b (adrenergic receptor, alpha 1b): acts upstream of or within, IMP PMID:15231500
- Acvr2b (activin receptor IIB): involved in, IMP (happens during retina vasculature development in camera-type eye) PMID:19903896
- Rspo3 (R-spondin 3): involved in, IMP PMID:26766444
- Flna (filamin, alpha): involved in, IMP PMID:17172441
- Foxc2 (forkhead box C2): acts upstream of or within, IGI with Foxc1 PMID:11562355; IGI with Foxc1 PMID:16678147
- Ext1 (exostosin glycosyltransferase 1): acts upstream of or within, IMP PMID:26295701
- Cbs (cystathionine beta-synthase): acts upstream of or within, IMP PMID:12433838
- Cts8 (cathepsin 8): acts upstream of or within, IMP PMID:18776147
- Tgfbr3 (transforming growth factor, beta receptor III): acts upstream of or within, IMP (occurs in palatal shelf) PMID:25382630
- Lif (leukemia inhibitory factor): acts upstream of or within, IGI with Igf1 PMID:16691571
- Acvrl1 (activin A receptor, type II-like 1): involved in, IMP (happens during retina vasculature development in camera-type eye) PMID:19903896
- Rbpj (recombination signal binding protein for immunoglobulin kappa J region): involved in, IMP PMID:15466160
- Ednra (endothelin receptor type A): involved in, IMP (part of heart development; occurs in sympathetic neuron) PMID:25197047
- Pbrm1 (polybromo 1): involved in, TAS PMID:20299672
- Angpt2 (angiopoietin 2): involved in, TAS PMID:20299672
- Epas1 (endothelial PAS domain protein 1): acts upstream of or within, IMP PMID:10880563 | involved in, IBA
- Ahr (aryl-hydrocarbon receptor): involved in, IMP PMID:10973493
- Jag1 (jagged 1): acts upstream of or within, IMP (occurs in extraembryonic vascular system) PMID:10196361; IMP (occurs in yolk sac blood vessel) PMID:10196361
- Nol3 (nucleolar protein 3 (apoptosis repressor with CARD domain)): involved in, IMP PMID:22082675
- Npr3 (natriuretic peptide receptor 3): involved in, IMP PMID:30586761
- Bgn (biglycan): involved in, IEA
- Mef2c (myocyte enhancer factor 2C): acts upstream of or within, IMP PMID:10395786; IMP PMID:9162005
- Bmpr2 (bone morphogenetic protein receptor type 2): involved in, IMP (happens during retina vasculature development in camera-type eye) PMID:19903896
- Tbx1 (T-box 1): acts upstream of or within, IGI with Fgf10 PMID:17000704; IGI with Fgf8 PMID:17000704
- Fgf8 (fibroblast growth factor 8): acts upstream of or within, IGI with Fgf10 PMID:17000704; IGI with Tbx1 PMID:17000704
- Bak1 (BCL2-antagonist/killer 1): acts upstream of or within, IGI with Bax PMID:15955981
- Nos3 (nitric oxide synthase 3, endothelial cell): involved in, IMP PMID:9466966
- Dbh (dopamine beta hydroxylase): acts upstream of or within, IMP PMID:15231500; IMP PMID:15849236
- Itga4 (integrin alpha 4): acts upstream of or within, IMP PMID:16529735
- Crb1 (crumbs family member 1, photoreceptor morphogenesis associated): acts upstream of or within, IMP PMID:25147295
- Sema3c (sema domain, immunoglobulin domain (Ig), short basic domain, secreted, (semaphorin) 3C): acts upstream of or within, IMP PMID:11688556
- Gab3 (growth factor receptor bound protein 2-associated protein 3): acts upstream of or within, IMP (occurs in spiral artery) PMID:31375526
- Nfatc3 (nuclear factor of activated T cells, cytoplasmic, calcineurin dependent 3): acts upstream of or within, IMP (occurs in pulmonary artery) PMID:17403661
- Atg5 (autophagy related 5): acts upstream of or within, IMP PMID:17450150
- Axl (AXL receptor tyrosine kinase): acts upstream of or within, IMP PMID:16627783
- Fgf10 (fibroblast growth factor 10): acts upstream of or within, IGI with Tbx1 PMID:17000704; IGI with Fgf8 PMID:17000704
- Nppc (natriuretic peptide type C): involved in, IMP PMID:30586761
- Tgfb2 (transforming growth factor, beta 2): acts upstream of or within, IMP PMID:12393102
- Fam3a (FAM3 metabolism regulating signaling molecule A): acts upstream of or within, IMP (happens during response to angiotensin) PMID:32279581
- Hoxa3 (homeobox A3): acts upstream of or within, IMP PMID:15714286
- Ccr2 (C-C motif chemokine receptor 2): involved in, IEA; ISS
- Chd7 (chromodomain helicase DNA binding protein 7): acts upstream of or within, IMP (occurs in branchial arch artery) PMID:26102480
- Npr2 (natriuretic peptide receptor 2): involved in, IMP PMID:32394795
- Mdm2 (MDM2 proto-oncogene): acts upstream of or within, IMP PMID:22821713
- Bax (BCL2-associated X protein): acts upstream of or within, IGI with Bak1 PMID:15955981
- Dll4 (delta like canonical Notch ligand 4): involved in, IMP PMID:15466160

Genes annotated directly: involved in, ISO (4):
Nos2 Vegfa Eln Tgm2
